Transcription factor: FOXC2 (forkhead box C2)
Species: Homo sapiens
Database: ChEA3 tissue library, fibroblast
Content: genes co-expressed with the factor in samples of this tissue

Co-expressed genes (300):
CHSY3, COL4A1, RGS4, FOSL1, PFKP, COL4A2, FSTL3, TGFB2, DLGAP4, CSPG4, SERPINE1, ZYX, FERMT2, KCNMA1, TGFB1, HHIP, ARHGDIA, MICAL2, ITGA5, COTL1, SMTN, SRM, GDF6, FOXS1, TUBB6,
PITRM1, ARSH, MYLK2, HCN2, FN1, CNN1, PPP1R18, MSN, TSLIG3A, ANKRD52, HMGA2, MED15, XYLT1, EPHA2, STX1A, ITPRIP, ST6GAL2, PXN, GNPNAT1, INSC, AFAP1, KLF16, FRMD4A, ATOSB, OXSR1,
DMD, ATAD3A, ACTN1, JAG1, EHD1, SH3RF1, ITGA3, GALNT10, FURIN, TUBA1C, FHOD1, TRAV39, SLC38A12, MAP2K3, FGF5, WDR1, YAP1P1, EDIL3, MYPN, SPOCD1, CTPS1, FTH1P20, GAS2L1, ACTR2, MARCHF4,
CREB3L2, WSB2, SPRY2, LRRC59, EXTL1, GATA2, CNR1, PDLIM5, CPEB2, LASP1, TNFRSF10D, NAV1, SMAD7, ABI3BP, INHBA, TUBB4B, STK39, WIF1, PLCH2, HBEGF, CORO1C, KLF2, BLK, COL11A1, PRR5L,
RIPOR1, TAGLN, MGLL, WIZ, NHERF2, RGS5, MYOCD, GNAI2, RHOB, ERRFI1, TAGLN2, MGAM, DCBLD1, PLAUR, RP11-159J3.1, HNRNPUP1, TRAM2, SEC14L2, PICALM, H2AX, SEMA7A, CMIP, TNFRSF12A, BGN, SIPA1L3,
DSP, FSCN1, ALCAM, SHB, ELK3, ACTN4, ID3, DLC1, SZRD1, ITGA10, ENDOD1, VASP, TMEM214, PACSIN2, GNB2, CDC37, FGFRL1, SCARF2, ARHGAP22, ADAM19, CKAP4, CCDC190, PPP2CB, PDLIM7, CDC42EP1,
PF4, SRPRA, YWHAH, RPS6KA4, SHCBP1, PLXNA2, DIAPH3, UBASH3B, PACS1, RP5-877J2.1, FOXL1, PYGB, SF3B4, CPNE7, ADGRE5, MYH9, SRGN, ANO3, KIAA1549L, TPM1, SLC27A4, DYSF, LOXL2, HMGN2P3, CDKN2B,
KCTD5, AMIGO2, ERGIC1, PPDPF, TOM1L2, BAG3, DAPK3, FAM167A, GALNT2, DRAP1, EPS8, YKT6, NOP56P1, BCAR1, NPTX2, SLC1A4, C5orf24, SLC9D1, ASAP2, NOTCH3, HMGN2P6, GPC1, GALNT1, PVR, NCOR2,
HTR1B, ARHGAP23, CPA4, RASA4, C11orf24, INF2, SPHK1, MAB21L2, KRTAP4-9, LRRC8C, EHD2, NAV2, TFDP1, SPSB1, ELF4, MICALL1, CENPT, ACTG1, PPP1R14B, MANF, ID4, CAVIN1, RANGAP1, TYMS, PTGER4,
MARVELD1, ARHGAP18, BMP1, CDH2, FKBP5, IGFBP1, ADRA1B, CAPN2, MIOS, FAM171A1, LPCAT2, SLC4A2, OR2W3, PAK2, ENTPD6, SYDE1, RNF126, CHST3, ID1, ERF, FGF1, DLG1, CAP1, SLC52A2, PAK4,
PRKACA, KLF6, LMF2, HMGA1P1, PLXNA3, CTB-60B18.23, BICD2, MBNL1, RASA3, PIEZO1, PTGS1, SNAI1, PEAR1, PWWP3B, UBE2U, NCEH1, FOXP4, MYOF, UAP1, SEC24D, TMED9, SORBS2, HSPB1, PRKAG2, GNB1,
RUSC2, DNMBP, CCNK, TPM4, FKBP10, PLOD1, SYNJ2, RCAN1, CSRP1, NXPH4, ATF7, NR2F2, PNP, PLP2, GLIPR1, EMD, SERTAD2, HAPLN1, TICAM1, BCL9L, SPARC, MAP4, VARS1, FZD2, CHPF
